# pattern recognition receptor signaling pathway

Organism: Bos taurus
Source: Gene Ontology annotations
Aspect: biological process
Evidence codes: IBA biological aspect of ancestor; IEA electronic annotation

The series of molecular signals initiated by a ligand binding to a pattern recognition receptor (PRR), and ending with the regulation of a downstream cellular process, e.g. transcription. PRRs bind pathogen-associated molecular pattern (PAMPs), structures conserved among microbial species, or damage-associated molecular pattern (DAMPs), endogenous molecules released from damaged cells.

Genes annotated directly (2):
- LACC1 (laccase domain containing 1): involved in, IBA; IEA
- NOD2 (nucleotide binding oligomerization domain containing 2): involved in, IBA; IEA

Genes annotated directly: involved in, IEA (6):
- HMGB1 (high mobility group box 1)
- INAVA (innate immunity activator)
- LY96 (lymphocyte antigen 96)
- NOD1 (nucleotide binding oligomerization domain containing 1)
- RNF144A (ring finger protein 144A)
- STING1 (stimulator of interferon response cGAMP interactor 1)

Further genes annotated to more specific terms (58):
- A0AAA9SGW7
- ALPK1 (alpha kinase 1)
- CD14 (CD14 molecule)
- CD274 (CD274 molecule)
- CGAS (cyclic GMP-AMP synthase)
- CHADL (chondroadherin like)
- CLEC7A (C-type lectin domain containing 7A)
- DDX41 (DEAD-box helicase 41)
- DHX58 (DExH-box helicase 58)
- ECSIT (ECSIT signaling integrator)
- HAVCR2 (hepatitis A virus cellular receptor 2)
- IFIH1 (interferon induced with helicase C domain 1)
- IRAK1 (interleukin 1 receptor associated kinase 1)
- IRAK4 (interleukin 1 receptor associated kinase 4)
- IRF3 (interferon regulatory factor 3)
- IRF5 (interferon regulatory factor 5)
- IRF7 (interferon regulatory factor 7)
- LBP (lipopolysaccharide binding protein)
- MAPKAPK2 (MAPK activated protein kinase 2)
- MAPKAPK3 (MAPK activated protein kinase 3)
- MAVS (mitochondrial antiviral signaling protein)
- MBL2 (mannose binding lectin 2)
- MYD88 (MYD88 innate immune signal transduction adaptor)
- NFKBIZ (NFKB inhibitor zeta)
- NLRP1 (NLR family pyrin domain containing 1)
- NLRP3 (NLR family pyrin domain containing 3)
- NMI (N-myc and STAT interactor)
- NR1H4 (nuclear receptor subfamily 1 group H member 4)
- OTULIN (OTU deubiquitinase with linear linkage specificity)
- PLCG2 (phospholipase C gamma 2)
- PRKCE (protein kinase C epsilon)
- PYCARD (PYD and CARD domain containing)
- RAB11FIP2 (RAB11 family interacting protein 2)
- RELA (RELA proto-oncogene, NF-kB subunit)
- RIPK2 (receptor interacting serine/threonine kinase 2)
- RNF135 (ring finger protein 135)
- RNF34 (ring finger protein 34)
- S100A14 (S100 calcium binding protein A14)
- SYK (spleen associated tyrosine kinase)
- TBK1 (TANK binding kinase 1)
- TICAM1 (TIR domain containing adaptor molecule 1)
- TICAM2 (TIR domain containing adaptor molecule 2)
- TIFA (TRAF interacting protein with forkhead associated domain)
- TIFAB (TIFA inhibitor)
- TIRAP (TIR domain containing adaptor protein)
- TLR10 (toll like receptor 10)
- TLR2 (toll like receptor 2)
- TLR3 (toll like receptor 3)
- TLR4 (toll like receptor 4)
- TLR5 (toll like receptor 5)
- TLR6 (toll like receptor 6)
- TLR7 (toll like receptor 7)
- TLR8 (toll like receptor 8)
- TLR9 (toll like receptor 9)
- TNIP2 (TNFAIP3 interacting protein 2)
- TRAF3IP3 (TRAF3 interacting protein 3)
- TRAF6 (TNF receptor associated factor 6)
- UNC93B1 (unc-93 homolog B1, TLR signaling regulator)

Identifier: GO:0002221
Synonyms: pathogen receptor signaling pathway; pathogen receptor signalling pathway; PRR signaling pathway
Parent terms: is a innate immune response-activating signaling pathway
Child terms with annotated genes: toll-like receptor signaling pathway (24); cell surface pattern recognition receptor signaling pathway (22); cytoplasmic pattern recognition receptor signaling pathway (37)
